SEC61A1 (Homo sapiens): relations recorded in curated interaction databases

SEC61A1 interacts with ACE2 (BioGRID) [PMID 34709727, 36057605]; ACP3 (BioGRID) [PMID 28675297]; ADCK2 (IntAct/BioGRID) [PMID 32707033]; ADRB2 (BioGRID) [PMID 23798571]; AFG3L2 (BioGRID) [PMID 24981860]; ALK (IntAct/BioGRID) [PMID 35384245]; ANPEP (BioGRID) [PMID 34709727]; AP1S1 (IntAct/BioGRID) [PMID 17353931]; APOB (BioGRID) [PMID 9565615]; ASXL1 (BioGRID) [PMID 32683582]; ATG9A (BioGRID) [PMID 34369648]; ATP2A2 (BioGRID) [PMID 24981860]; ATXN3 (BioGRID) [PMID 30455355]; AXL (IntAct/BioGRID) [PMID 35384245]; BAG6 (BioGRID) [PMID 20676083]; BCAP31 (BioGRID) [PMID 18555783]; BIRC3 (BioGRID) [PMID 30948266]; BSG (BioGRID) [PMID 34709727]; CALM1 (BioGRID) [PMID 21102557]; CALM2 (BioGRID) [PMID 21102557]; CALM3 (BioGRID) [PMID 21102557]; CANX (IntAct/BioGRID) [PMID 22314232, 29568061, 35271311]; CAPRIN1 (BioGRID) [PMID 35271311]; CAPZB (BioGRID) [PMID 35271311]; CCDC47 (BioGRID) [PMID 35271311].
SEC61A1 interacts with CCNF (BioGRID) [PMID 36114006]; CDK7 (BioGRID) [PMID 36042349]; CFTR (IntAct/BioGRID) [PMID 17110338, 26618866, 29924966, 36012204]; CGAS (BioGRID) [PMID 30471916]; CLEC16A (BioGRID) [PMID 36538041]; CLGN (BioGRID) [PMID 26344197]; CLN3 (BioGRID) [PMID 23464991]; CLN5 (BioGRID) [PMID 23464991]; CLPP (BioGRID) [PMID 32628020]; CNR2 (IntAct/BioGRID) [PMID 31616248]; COIL (BioGRID) [PMID 34079125]; CSNK1A1 (BioGRID) [PMID 27684187]; CTBP1 (IntAct) [PMID 31041561]; CTCF (BioGRID) [PMID 30459231]; CTSS (BioGRID) [PMID 34709727]; CUL3 (BioGRID) [PMID 35563538]; CUL7 (BioGRID) [PMID 31343991]; CYLD (BioGRID) [PMID 27591049]; DDOST (BioGRID) [PMID 26344197]; DDR2 (IntAct/BioGRID) [PMID 35384245]; DDRGK1 (BioGRID) [PMID 32807901]; DERL1 (BioGRID) [PMID 29743537]; DERL2 (BioGRID) [PMID 29743537]; DERL3 (BioGRID) [PMID 29743537]; DOT1L (BioGRID) [PMID 35850772].
SEC61A1 interacts with DPP4 (BioGRID) [PMID 34709727]; DUSP7 (BioGRID) [PMID 28675297]; E2F3 (IntAct) [PMID 22157815]; EGFR (IntAct/BioGRID) [PMID 20937808, 23956138, 25754235, 35384245]; ERBB2 (IntAct/BioGRID) [PMID 24189400, 35384245]; ERN1 (BioGRID) [PMID 28504640]; ESRRB (BioGRID) [PMID 24189400]; EXD2 (BioGRID) [PMID 32877691]; EZH2 (BioGRID) [PMID 27634302]; FAM20C (BioGRID) [PMID 32149426]; FBXO32 (BioGRID) [PMID 33462405]; FGFR3 (IntAct/BioGRID) [PMID 35384245]; FLOT1 (BioGRID) [PMID 34079125]; FLT1 (IntAct/BioGRID) [PMID 35384245]; FLT3 (IntAct/BioGRID) [PMID 35384245]; FLT4 (IntAct/BioGRID) [PMID 35384245]; FURIN (BioGRID) [PMID 34709727]; GET3 (BioGRID) [PMID 20676083]; GNB2 (BioGRID) [PMID 37689310]; HLA-A (BioGRID) [PMID 14644099]; HSD17B12 (BioGRID) [PMID 24981860]; HSPA5 (IntAct/BioGRID) [PMID 22796945, 26085089]; HSPA8 (BioGRID) [PMID 32687490]; IFITM3 (IntAct/BioGRID) [PMID 30833792]; IGF1R (IntAct/BioGRID) [PMID 35384245].
SEC61A1 interacts with ILK (IntAct/BioGRID) [PMID 23455922, 25852190]; INSR (IntAct/BioGRID) [PMID 35384245]; IPO5 (BioGRID) [PMID 26344197]; ISG15 (IntAct) [PMID 26259872]; ITFG1 (BioGRID) [PMID 25437307]; JAGN1 (BioGRID) [PMID 26344197]; JMJD4 (IntAct/BioGRID) [PMID 24981860]; KATNIP (IntAct) [PMID 26714646]; KCTD21 (BioGRID) [PMID 31685809]; KRAS (BioGRID) [PMID 27684187]; LAMTOR1 (BioGRID) [PMID 34079125]; LAPTM5 (BioGRID) [PMID 35842443]; LMBR1L (BioGRID) [PMID 31073040]; LRRK2 (IntAct) [PMID 31046837]; MAGT1 (BioGRID) [PMID 26344197]; MAP1B (BioGRID) [PMID 35777956]; MAP1LC3A (IntAct) [PMID 20562859]; MDC1 (BioGRID) [PMID 22990118]; MED4 (IntAct/BioGRID) [PMID 25281560]; MEN1 (BioGRID) [PMID 35850772]; MET (IntAct/BioGRID) [PMID 35384245]; MLH1 (IntAct/BioGRID) [PMID 20706999]; MOV10 (BioGRID) [PMID 22658674]; MYC (IntAct/BioGRID) [PMID 17314511, 36424410]; NCDN (BioGRID) [PMID 28561026].
SEC61A1 interacts with NDN (IntAct/BioGRID) [PMID 17353931]; NFKB1 (BioGRID) [PMID 27609421]; NFKB2 (BioGRID) [PMID 27609421]; NMRAL1 (BioGRID) [PMID 31796584]; NPM1 (BioGRID) [PMID 35271311]; NR2C2 (BioGRID) [PMID 30463901]; NRP1 (BioGRID) [PMID 34709727]; NTRK1 (IntAct/BioGRID) [PMID 25921289, 35384245]; NTRK3 (IntAct/BioGRID) [PMID 35384245]; NUP107 (IntAct/BioGRID) [PMID 26496610]; NXF1 (BioGRID) [PMID 22658674]; OPRD1 (BioGRID) [PMID 11054417]; PDGFRB (IntAct/BioGRID) [PMID 35384245]; PDIA3 (BioGRID) [PMID 14644099]; PFN1 (BioGRID) [PMID 35271311]; PLEKHA4 (BioGRID) [PMID 31091453]; POMK (IntAct/BioGRID) [PMID 32707033]; PPP4R1 (IntAct/BioGRID) [PMID 26496610]; PRKAB1 (IntAct) [PMID 17353931]; PRKN (BioGRID) [PMID 35256949, 35509820]; PSMC6 (BioGRID) [PMID 26344197]; PSPC1 (BioGRID) [PMID 35271311]; PTEN (BioGRID) [PMID 31685992]; PTP4A3 (IntAct) [PMID 17353931]; PTPN1 (BioGRID) [PMID 27432908, 28675297].
SEC61A1 interacts with PTPN5 (BioGRID) [PMID 27432908]; PTPRN (BioGRID) [PMID 27432908]; PTPRN2 (IntAct/BioGRID) [PMID 27880917]; RACK1 (BioGRID) [PMID 35271311]; RAF1 (IntAct/BioGRID) [PMID 31980649, 37045861]; RARA (BioGRID) [PMID 35271311]; RB1CC1 (BioGRID) [PMID 34226595]; RBM39 (BioGRID) [PMID 35271311]; RBM42 (BioGRID) [PMID 35271311]; RBM8A (BioGRID) [PMID 35271311]; RC3H2 (BioGRID) [PMID 30209976]; RIN3 (IntAct) [PMID 32552912]; RNF4 (BioGRID) [PMID 29180619]; ROR2 (IntAct/BioGRID) [PMID 35384245]; ROS1 (IntAct/BioGRID) [PMID 35384245]; RPL13A (BioGRID) [PMID 26344197]; RPL17 (BioGRID) [PMID 26344197]; RPL19 (BioGRID) [PMID 26344197, 35271311]; RPL26 (BioGRID) [PMID 30626644]; RPL3 (BioGRID) [PMID 26344197]; RPL35 (BioGRID) [PMID 35271311]; RPL4 (BioGRID) [PMID 35271311]; RPL5 (BioGRID) [PMID 26344197, 35271311]; RPS11 (BioGRID) [PMID 35271311]; RPS14 (BioGRID) [PMID 26344197].
SEC61A1 interacts with RPS15 (BioGRID) [PMID 26344197]; RPS16 (BioGRID) [PMID 35271311]; RPS5 (BioGRID) [PMID 26344197]; RRP1B (IntAct) [PMID 20926688]; RYBP (IntAct) [PMID 34316702]; SEC61A2 (HPRD) [PMID 10212142]; SEC61B (BioGRID/HPRD) [PMID 9585408, 10212142, 18555783, 26085089, 32788342, 34079125 and 1 more]; SEC61G (BioGRID/HPRD) [PMID 10212142, 24497544]; SEC63 (BioGRID) [PMID 26344197, 33957083]; SERP1 (HPRD) [PMID 10601334]; SLC13A1 (BioGRID) [PMID 18407958]; SLC15A4 (IntAct) [PMID 32433612]; SLC16A1 (BioGRID) [PMID 24981860]; SLC16A11 (IntAct) [PMID 28666119]; SLC25A1 (BioGRID) [PMID 27684187]; SLC38A1 (IntAct) [PMID 25561175]; SLC7A5 (BioGRID) [PMID 24981860]; SNX27 (BioGRID) [PMID 34315543]; SOCS2 (BioGRID) [PMID 28883622]; SPRTN (BioGRID) [PMID 33567341]; SRC (IntAct) [PMID 31585087]; SRP19 (BioGRID) [PMID 35271311]; SRP72 (BioGRID) [PMID 35271311]; SRP9 (BioGRID) [PMID 35271311]; SRPRB (BioGRID) [PMID 24981860].
SEC61A1 interacts with SSR1 (IntAct) [PMID 22314232]; SSR3 (BioGRID) [PMID 26344197]; STAU1 (BioGRID) [PMID 23125841, 30948266]; STING1 (IntAct/BioGRID) [PMID 21903422]; STYK1 (IntAct/BioGRID) [PMID 32707033]; SYVN1 (BioGRID) [PMID 29743537]; TBC1D32 (BioGRID) [PMID 32060556]; TECR (BioGRID) [PMID 26344197]; TFRC (BioGRID) [PMID 34709727]; TGOLN2 (IntAct/BioGRID) [PMID 29568061, 35696571]; TIPARP (BioGRID) [PMID 35439318]; TMCO1 (BioGRID) [PMID 32820719]; TMEM106B (BioGRID) [PMID 33545068]; TMEM192 (BioGRID) [PMID 33545068]; TMEM41B (BioGRID) [PMID 30352685]; TMPRSS11B (BioGRID) [PMID 34709727]; TMPRSS2 (BioGRID) [PMID 34709727]; TMPRSS4 (BioGRID) [PMID 34709727]; TNF (BioGRID) [PMID 24497544]; TNFRSF1A (IntAct) [PMID 14743216]; TNFRSF1B (IntAct) [PMID 14743216]; TNIP1 (BioGRID) [PMID 36898370]; TP53 (BioGRID) [PMID 32807901]; TPTE (IntAct/BioGRID) [PMID 28330616]; TRIM28 (BioGRID) [PMID 29955894].
SEC61A1 interacts with TRIM67 (BioGRID) [PMID 36215168]; TSC22D1 (IntAct) [PMID 17353931]; TYRO3 (IntAct/BioGRID) [PMID 35384245]; UBC (BioGRID) [PMID 16196087]; UPF3B (IntAct/BioGRID) [PMID 26496610]; UQCRC2 (BioGRID) [PMID 26344197]; USP11 (IntAct/BioGRID) [PMID 19615732]; USP19 (IntAct/BioGRID) [PMID 19615732]; VAV1 (IntAct/BioGRID) [PMID 31585087, 31980649, 32203420]; VTCN1 (BioGRID) [PMID 32938586]; WDR76 (BioGRID) [PMID 31353912]; WWOX (BioGRID) [PMID 30619736]; YWHAZ (IntAct/BioGRID) [PMID 26496610]; ZRANB1 (BioGRID) [PMID 33853758, 35944360].
SEC61A1 is in a complex with SEC61B (IntAct) [PMID 14681455, 35940906]; SEC61G (IntAct) [PMID 14681455, 35940906].